Compounds and their targets, DGIdb
Organism: Homo sapiens
Each line gives the genes, then the name.

APP (negative modulator; ChEMBL) -> DONANEMAB
APP (vaccine; ChEMBL, TTD) -> AMILOMOTIDE
APP (vaccine; ChEMBL, TdgClinicalTrial) -> VANUTIDE CRIDIFICAR
AQP1 (NCI) -> CARBONIC ANHYDRASE INHIBITOR
AQP1 (blocker; GuideToPharmacology) -> 5-HYDROXYMETHYL-2-FURFURAL
AQP1 (inhibitor; GuideToPharmacology) -> AG+
AQP1 (inhibitor; GuideToPharmacology); P2RY12 (inhibitor; GuideToPharmacology) -> PCMBS
AQP2 (PharmGKB) -> thiazolidinediones
AQP3 (inhibitor; GuideToPharmacology) -> AUDIEN
AQP4 (DTC) -> ACETYLSULFANILAMIDE
AQP4 (PharmGKB); CD19 (binder; ChEMBL, TTD) -> INEBILIZUMAB-CDON
AQP7 (inhibitor; GuideToPharmacology); AQP3 (inhibitor; GuideToPharmacology) -> AUPHEN
AR (CGI) -> Orterone
AR (CGI) -> 4OHtestosterone
AR (DTC) -> ALLISAN
AR (DTC) -> ORBIFLOXACIN
AR (DTC) -> MESTANOLONE
AR (DTC) -> TOLUIC ACID
AR (DTC) -> LIMONIN
AR (DTC) -> FENARIMOL
AR (DTC) -> MITOBRONITOL
AR (DTC) -> METCONAZOLE
AR (DTC) -> OXAPIUM IODIDE
AR (DTC) -> GNF-PF-4997
AR (DTC) -> IODOCARB
AR (DTC) -> ALLETHRIN
AR (DTC) -> QUIFENADINE
AR (DTC) -> 1,2,3,5-TETRACHLOROBENZENE
AR (DTC) -> HEXADECYLTRIMETHYLAMMONIUM CHLORIDE
AR (DTC) -> FUDOSTEINE
AR (DTC) -> BENFURACARB
AR (DTC) -> DIMETHOMORPH
AR (DTC) -> TETRABUTYLAMMONIUM BROMIDE
AR (DTC) -> BROMOCRESOL GREEN
AR (DTC) -> MERCURIC IODIDE
AR (DTC) -> IOPAMIDOL
AR (DTC) -> ALVOCIDIB HYDROCHLORIDE
AR (DTC) -> HEPTANE
AR (DTC) -> BIS(PIPERIDINYLTHIOCARBONYL)DISULFIDE
AR (DTC) -> RHODAMINE
